palmitoyltransferase activity
Xenopus tropicalis, Gene Ontology annotations

Catalysis of the transfer of a palmitoyl (CH3-[CH2]14-CO-) group to an acceptor molecule.

Identifier: GO:0016409
Parent terms: is a acyltransferase activity, transferring groups other than amino-acyl groups
Child terms with annotated genes: O-palmitoyltransferase activity (6); C-palmitoyltransferase activity (5); protein-cysteine S-palmitoyltransferase activity (24)
Aspect: molecular function
Evidence codes: IBA biological aspect of ancestor; IEA electronic annotation

Genes annotated directly (1):
- hhat (hedgehog acyltransferase): enables, IBA

Genes annotated directly: enables, IEA (19):
- zdhhc7 (zinc finger DHHC-type containing 7)
- zdhhc15 (zinc finger DHHC-type containing 15)
- zdhhc23 (zinc finger, DHHC-type containing 23)
- zdhhc2 (zinc finger DHHC-type containing 2)
- zdhhc24 (zinc finger, DHHC-type containing 24)
- zdhhc9 (zinc finger DHHC-type containing 9)
- zdhhc13 (zinc finger DHHC-type containing 13)
- zdhhc14 (zinc finger DHHC-type containing 14)
- zdhhc21 (zinc finger DHHC-type containing 21)
- zdhhc22 (zinc finger DHHC-type containing 22)
- zdhhc4 (zinc finger DHHC-type containing 4)
- zdhhc3 (zinc finger DHHC-type containing 3)
- zdhhc1 (zinc finger DHHC-type containing 1)
- zdhhc20 (zinc finger, DHHC-type containing 2)
- zdhhc17 (zinc finger DHHC-type containing 17)
- zdhhc12 (zinc finger DHHC-type containing 12)
- zdhhc15bl (zDHHC palmitoyltransferase 15b like)
- dnz1 (DNZDHHC/NEW1 zinc finger protein 11)
- LOC100498452 (probable protein S-acyltransferase 23)

Genes annotated directly: enables, IEA; IBA (4):
zdhhc16, zdhhc8, zdhhc6, zdhhc5

Further genes annotated to more specific terms (12):
cpt1a, cpt1al, cpt1b, cpt2, LOC100492865, LOC116412032, mhc1-uba6, sptlc1, sptlc2, sptlc3, sptssa, sptssb
